pneumothorax
Homo sapiens, Rat Genome Database disease ontology annotations

A pleural disease that is characterized as an abnormal collection of air in the pleural space between the lung and the chest wall.

Identifier: DOID:1673
Synonyms: pressure pneumothorax; spontaneous pneumothorax; tension pneumothorax
Parent terms: is a pleural disease
Child terms with annotated genes: primary spontaneous pneumothorax (1)
Evidence codes: EXP inferred from experiment; IAGP association of genotype and phenotype; IEP expression pattern

Genes annotated directly (18):
- ABCA3 (ATP binding cassette subfamily A member 3): IAGP from ClinVar PMID:20656946
- ACTA1 (actin alpha 1, skeletal muscle): IAGP from ClinVar PMID:25741868
- COL2A1 (collagen type II alpha 1 chain): IAGP from ClinVar PMID:15895462
- COL3A1 (collagen type III alpha 1 chain): IAGP from ClinVar PMID:25741868
- COL5A1 (collagen type V alpha 1 chain): IAGP from ClinVar PMID:25741868
- COL6A3 (collagen type VI alpha 3 chain): IAGP from ClinVar PMID:20301676
- DNAH11 (dynein axonemal heavy chain 11): IAGP from ClinVar PMID:25741868
- DNMT3A (DNA methyltransferase 3 alpha): IAGP from ClinVar PMID:25741868
- FBN1 (fibrillin 1): IAGP from ClinVar PMID:25741868
- FLCN (folliculin): EXP from CTD PMID:12204536; IAGP from ClinVar; IAGP from ClinVar PMID:12204536; 2 more
- HMOX1 (heme oxygenase 1): IEP PMID:20526373
- IDUA (alpha-L-iduronidase): IAGP from ClinVar PMID:11735025
- IL2RG (interleukin 2 receptor subunit gamma): IAGP from ClinVar PMID:10794431
- MSH2 (mutS homolog 2): IAGP from ClinVar PMID:25741868
- TBCK (TBC1 domain containing kinase): IAGP from ClinVar PMID:16199547
- TBX15 (T-box transcription factor 15): IAGP from ClinVar PMID:25741868
- TRPV4 (transient receptor potential cation channel subfamily V member 4): IAGP from ClinVar PMID:15152081
- TUBB (tubulin beta class I): IAGP from ClinVar
